# gw8510

Organism: Homo sapiens
Source: DSigDB
Evidence: PubChem bioassay activity

Targets (4):
- CDK5 (cyclin dependent kinase 5): AC50_uM 0.01 uM; AC50_uM 0.016 uM; AC50_uM 0.023 uM; AC50_uM 0.418 uM
- CDK5R1 (cyclin dependent kinase 5 regulatory subunit 1): AC50_uM 0.01 uM; AC50_uM 0.016 uM; AC50_uM 0.023 uM; AC50_uM 0.418 uM
- GSK3A (glycogen synthase kinase 3 alpha): AC50_uM 0.121 uM; AC50_uM 0.144 uM; AC50_uM 0.206 uM; AC50_uM 0.281 uM
- GSK3B (glycogen synthase kinase 3 beta): AC50_uM 0.0113 uM; AC50_uM 0.0124 uM; AC50_uM 0.016 uM; AC50_uM 0.03 uM
